# methyltransferase cap2 activity

Organism: Canis lupus familiaris
Source: Gene Ontology annotations
Aspect: molecular function
Evidence codes: IEA electronic annotation

Catalysis of the reaction: a 5'-end (N(7)-methyl 5'-triphosphoguanosine)-(2'-O-methyl-ribonucleoside)-(ribonucleotide) in mRNA or snRNA + S-adenosyl-L-methionine = a 5'-end (N(7)-methyl 5'-triphosphoguanosine)-(2'-O-methyl-ribonucleoside)-(2'-O-methyl-ribonucleotide) in mRNA or snRNA + S-adenosyl-L-homocysteine + H+. This activity catalyzes the methylation of the ribose on the second transcribed nucleotide of mRNAs and snRNAs.

Genes annotated directly (1):
- CMTR2 (cap methyltransferase 2): enables, IEA

Identifier: GO:0120550
Synonyms: cap2-MTase activity
Parent terms: is a O-methyltransferase activity; is a RNA methyltransferase activity
